Abnormality of the common coagulation pathway
Homo sapiens, Human Phenotype Ontology gene annotations

An abnormality of blood coagulation, common pathway.

Identifier: HP:0010990
Parent terms: is a Abnormality of the coagulation cascade
Child terms with annotated genes: Reduced factor X activity (4); Reduced factor XIII activity (6); Abnormality of circulating fibrinogen (51); Abnormal coagulation factor V activity (5); Decreased level of heparin co-factor II (3); Decreased level of histidine-rich glycoprotein (1); Decreased circulating plasminogen concentration (2); Decreased level of tissue plasminogen activator (1); Reduced alpha-2-antiplasmin activity (1); Reduced antithrombin antigen (4)

Genes with this phenotype in their diseases (2):
- MGAT2 (alpha-1,6-mannosyl-glycoprotein 2-beta-N-acetylglucosaminyltransferase): MGAT2-CDG (ORPHA:79329, occasional)
- GNA14 (G protein subunit alpha 14): Tufted angioma (ORPHA:1063, occasional)

Further genes annotated to more specific terms (69):
- ITGB2 (integrin subunit beta 2)
- HLA-DRB1 (major histocompatibility complex, class II, DR beta 1)
- SPTA1 (spectrin alpha, erythrocytic 1)
- PTPN22 (protein tyrosine phosphatase non-receptor type 22)
- GGCX (gamma-glutamyl carboxylase)
- NABP1 (nucleic acid binding protein 1)
- ZBTB16 (zinc finger and BTB domain containing 16)
- FGA (fibrinogen alpha chain)
- CFI (complement factor I)
- STXBP2 (syntaxin binding protein 2)
- LMAN1 (lectin, mannose binding 1)
- PTPN11 (protein tyrosine phosphatase non-receptor type 11)
- SLC7A7 (solute carrier family 7 member 7)
- TBL1XR1 (TBL1X/Y related 1)
- VKORC1 (vitamin K epoxide reductase complex subunit 1)
- HLA-B (major histocompatibility complex, class I, B)
- CD46 (CD46 molecule)
- AHCY (adenosylhomocysteinase)
- IRF2BP2 (interferon regulatory factor 2 binding protein 2)
- NPM1 (nucleophosmin 1)
- MCM10 (minichromosome maintenance 10 replication initiation factor)
- STAT5B (signal transducer and activator of transcription 5B)
- BCOR (BCL6 corepressor)
- NGLY1 (N-glycanase 1)
- FIP1L1 (factor interacting with PAPOLA and CPSF1)
- HMOX1 (heme oxygenase 1)
- PLG (plasminogen)
- PRF1 (perforin 1)
- ALG12 (ALG12 alpha-1,6-mannosyltransferase)
- RARA (retinoic acid receptor alpha)
- EPB42 (erythrocyte membrane protein band 4.2)
- HAVCR2 (hepatitis A virus cellular receptor 2)
- SLC37A4 (solute carrier family 37 member 4)
- NLRC4 (NLR family CARD domain containing 4)
- MPV17 (mitochondrial inner membrane protein MPV17)
- SPTB (spectrin beta, erythrocytic)
- SERPINC1 (serpin family C member 1)
- B4GALT1 (beta-1,4-galactosyltransferase 1)
- NUMA1 (nuclear mitotic apparatus protein 1)
- BRAF (B-Raf proto-oncogene, serine/threonine kinase)
- HRG (histidine rich glycoprotein)
- F13B (coagulation factor XIII B chain)
- UNC13D (unc-13 homolog D)
- F13A1 (coagulation factor XIII A chain)
- MCFD2 (multiple coagulation factor deficiency 2, ER cargo receptor complex subunit)
- FGB (fibrinogen beta chain)
- XIAP (X-linked inhibitor of apoptosis)
- PRKAR1A (protein kinase cAMP-dependent type I regulatory subunit alpha)
- ANK1 (ankyrin 1)
- P4HA2 (prolyl 4-hydroxylase subunit alpha 2)
- PML (PML nuclear body scaffold)
- TNFRSF9 (TNF receptor superfamily member 9)
- FGG (fibrinogen gamma chain)
- F5 (coagulation factor V)
- F10 (coagulation factor X)
- CFH (complement factor H)
- RC3H1 (ring finger and CCCH-type domains 1)
- SERPINE1 (serpin family E member 1)
- LYST (lysosomal trafficking regulator)
- STAT3 (signal transducer and activator of transcription 3)
- MAP2K1 (mitogen-activated protein kinase kinase 1)
- MEFV (MEFV innate immunity regulator, pyrin)
- STX11 (syntaxin 11)
- ALG6 (ALG6 alpha-1,3-glucosyltransferase)
- HELLPAR (HELLP associated long non-coding RNA)
- MPI (mannose phosphate isomerase)
- ANO6 (anoctamin 6)
- SLC19A1 (solute carrier family 19 member 1)
- SLC4A1 (solute carrier family 4 member 1 (Diego blood group))
